# OXACILLIN

Organism: Homo sapiens
Source: Probes & Drugs

Targets (15):
- ALDH1A1 (aldehyde dehydrogenase 1 family member A1): biochemical pActivity 4.35
- AMPC: biochemical pActivity 5.25
- BLA: substrate
- MECA: inhibitor
- MECR1: inhibitor; covalent
- OXA-1: inhibitor; covalent
- PBP1B: inhibitor
- PBP2A: inhibitor
- PBP3: inhibitor
- PBPA: inhibitor
- PBPX: inhibitor; covalent
- PENA: inhibitor
- SLC15A1 (solute carrier family 15 member 1): binding agent
- SLC15A2 (solute carrier family 15 member 2): binding agent
- SLC22A8 (solute carrier family 22 member 8): cellular pActivity 4.46
